Organism: Nakaseomyces glabratus CBS 138
Source: Gene Ontology annotations
Aspect: biological process
Evidence codes: IEA electronic annotation

Genes annotated directly (1):
- CAGL0D00484g: acts upstream of or within, IEA

Further genes annotated to more specific terms (1):
- SPE2 (adenosylmethionine decarboxylase SPE2)

GO term: polyamine biosynthetic process
The chemical reactions and pathways resulting in the formation of polyamines, any organic compound containing two or more amino groups.
Identifier: GO:0006596
Synonyms: polyamine anabolism; polyamine biosynthesis; polyamine formation; polyamine synthesis
Parent terms: is a polyamine metabolic process; is a biogenic amine biosynthetic process
Child terms with annotated genes: spermine biosynthetic process (1); spermidine biosynthetic process (1)
